PFOCR Pathway Figure Associations 2024
Organism: Homo sapiens
Source: Harmonizome
Sets of genes/proteins extracted from pathway figures in research publications using optical character recognition, updated for 2024

BCL2L13, MFN2, NOVA1, TRAF3 (PMC10035973__F6; RNA-seq and microRNA association analysis to explore the pathogenic mechanism of DHAV-1 infection with DEHs (Pathway Figure Optical Character Recognition, ))
FOS, JUN, PCNA (PMC2864663__F4; Aging-related upregulation of AP-1 signaling in VSMC (Pathway Figure Optical Character Recognition, ))
AQP8, NOX4, SOD2, SOD3 (PMC11033207__F1; Redox signaling and skeletal muscle adaptation during aerobic exercise (Pathway Figure Optical Character Recognition, ))
CDK1, RAD51, SIX5 (PMC2829061__F7; Cdk1 Targets Srs2 to Complete Synthesis-Dependent Strand Annealing and to Promote Recombinational Repair (Pathway Figure Optical Character Recognition, ))
APC, ICAM1, IFNG, IL10, IL1B, IL6 (PMC1754372__F2; Th1- and Th2-like lymphocytes, and the key regulatory cytokines and their interactions in SS (Pathway Figure Optical Character Recognition, ))
ACTR2, CGAS, LMNB1 (PMC11148314__F4; Emerging Perspectives of YAP/TAZ in Human Skin Epidermal and Dermal Aging (Pathway Figure Optical Character Recognition, ))
EGF, GSTM1, TGFB1 (PMC2430620__F1; Broccoli Consumption Interacts with GSTM1 to Perturb Oncogenic Signalling Pathways in the Prostate (Pathway Figure Optical Character Recognition, ))
CASP3, CASP8, EGF, IRS1, MAX, TNF (PMC2663056__F4; Fuzzy Logic Analysis of Kinase Pathway Crosstalk in TNF/EGF/Insulin-Induced Signaling (Pathway Figure Optical Character Recognition, ))
ADIPOR1, ADIPOR2, IGF1, IGF1R, PPARA, STAR (PMC2225459__F2; Schema illustrating the effects of (a) metformin- or AICAR-induced AMPK activation, (b)adiponectin, and (c) TZDs or PPAR alpha ligands on the rat granulosa cell steroidogenesis (Pathway Figure Optical Character Recognition, ))
S100A8, S100A9, TLR4 (PMC10488294__F3; AML cell differentiation by S100A9 (Pathway Figure Optical Character Recognition, ))
CDK2, CDK4, CDK6, DHFR (PMC1168814__F8; The regulation of replication-dependent histone H4 genes at the G1/S phase cell cycle transition via the cyclin E/CDK2/p220/HiNF-P pathway relative to the E2F/pRB pathway (Pathway Figure Optical Character Recognition, ))
CDK5, IRS1, LCMT1 (PMC10341681__F3; Signaling pathways and targets of saponin-regulated tau protein phosphorylation (Pathway Figure Optical Character Recognition, ))
MYD88, SYK (PMC2234366__F1; Alternative models for selective Th1/Th2 induction by DCs (Pathway Figure Optical Character Recognition, ))
THBS2 (PMC10756743__F5; Transcription Analysis of the THBS2 Gene through Regulation by Potential Noncoding Diagnostic Biomarkers and Oncogenes of Gastric Cancer in the ECM-Receptor Interaction Signaling Pathway: Integrated System Biology and Experimental Investigation (Pathway Figure Optical Character Recognition, ))
GSR, GSS, OPLAH (PMC11003173__F5; Metabolic pathways of glutathione and expression profile of related genes (Pathway Figure Optical Character Recognition, ))
CDC42, ELL, INS, TOE1 (PMC3024731__F2; Examples of the signaling role of Cdc42 in selective tissue cell types (Pathway Figure Optical Character Recognition, ))
C3, CAD, COMT (PMC1361319__F1; Scheme of branch pathways of phenylpropanoid metabolism in plants leading to the synthesis of anthocyanins, flavonols, PAs, and lignin (Pathway Figure Optical Character Recognition, ))
FDXR, IDH1, MTOR, TNF (PMC10030587__F2; Key events in cancer: Dysregulation of SREBPs (Pathway Figure Optical Character Recognition, ))
BAD, EGFR, GRB2, MDM2, MTOR, PTEN (PMC10251820__F1; Modern Management and Diagnostics in HER2+ Breast Cancer with CNS Metastasis (Pathway Figure Optical Character Recognition, ))
IFNG, IL4R, STAT1, TLR1, TLR4, TLR7 (PMC1431720__F7; Cytokine release in RAW 264.7 macrophages (Pathway Figure Optical Character Recognition, ))
APP, ATP7A, MT3 (PMC11274390__F1; Zn and Cu in the synapse under physiological and pathophysiological conditions: (A) Roles of Zn and Cu under normal physiological conditions (Pathway Figure Optical Character Recognition, ))
AKNA, BIN2, CD40 (PMC1782796__F7; Affinity maturation, a turning point between life and death for germinal centre (GC) B cells: a working hypothesis (Pathway Figure Optical Character Recognition, ))
BHMT, CBS, GNMT, MGA, MTHFR (PMC2346559__F1; An Allosteric Mechanism for Switching between Parallel Tracks in Mammalian Sulfur Metabolism (Pathway Figure Optical Character Recognition, ))
EGF, EGFR (PMC2570700__F1; MOLECULAR TARGETED THERAPIES FOR PANCREATIC CANCER (Pathway Figure Optical Character Recognition, ))
FAS, FAT1, FAT2, FAT3, FAT4 (PMC2665873__F1; Fatty acid synthesis pathways in C (Pathway Figure Optical Character Recognition, ))
ALAD, CPO, MB (PMC2360674__F8; Schematic of porphyrin-synthetic pathway to illustrate potential control points for increased PpIX accumulation (Pathway Figure Optical Character Recognition, ))
LATS1, LATS2, MST1 (PMC10878139__F3; Cross-talk between glucocorticoid receptor and YAP/TAZ signaling pathways (Pathway Figure Optical Character Recognition, ))
CASP3, CASP6, CASP8, FAS, XIAP (PMC1664647__F1; Schematic representation of the Fas pathway used in the mechanistic model (Pathway Figure Optical Character Recognition, ))
ATF2, HSF1, SMAD4 (PMC2474943__F4; Points of action of flavonoids within JNK pathway (Pathway Figure Optical Character Recognition, ))
ATG7, CAT, CLC (PMC11121000__F1; Insights into Salinity Tolerance in Wheat (Pathway Figure Optical Character Recognition, ))
